Organism: Drosophila melanogaster
Source: Alliance of Genome Resources disease annotations
Evidence codes: IEA electronic annotation

Associated genes (11):
- Hsp26 (Heat shock protein 26): marker via orthology, IEA based on Cryaa (Rno)
- Hsp23 (Heat shock protein 23): marker via orthology, IEA based on Cryaa (Rno)
- CG4461 (uncharacterized protein): marker via orthology, IEA based on Cryaa (Rno)
- l(2)efl (lethal (2) essential for life): marker via orthology, IEA based on Cryaa (Rno)
- CG13133 (uncharacterized protein): marker via orthology, IEA based on Cryaa (Rno)
- Gale (UDP-galactose 4'-epimerase): implicated, CEA (Gale<Δy>|P{NIG.12030R}unspecified) PMID:22654673; CEA (PBac{WH}Gale<f00624>) PMID:20519568; CEA (Gale<Δy>) PMID:20519568; 5 more | implicated via orthology, IEA based on GAL10 (Sce), gale-1 (Cel)
- Hsp22 (Heat shock protein 22): marker via orthology, IEA based on Cryaa (Rno)
- Akr1B (Aldo-keto reductase 1B): marker via orthology, IEA based on Akr1b1 (Rno)
- Galt (Galactose-1-phosphate uridylyltransferase): implicated, CEA (Galt<Δ1AP2>) PMID:25326312; CEA (P{KK102974}unspecified) PMID:25326312; CEA (Galt<C2>) PMID:22773758; 8 more | implicated via orthology, IEA based on GAL7 (Sce), Galt (Mmu), galt (Dre)
- Hsp67Ba (Heat shock gene 67Ba): marker via orthology, IEA based on Cryaa (Rno)
- Hsp67Bc (Heat shock gene 67Bc): marker via orthology, IEA based on Cryaa (Rno)

Further genes annotated to more specific terms (5):
CG32444, CG10996, CG4988, CG32445, CG10467

Disease: galactosemia
A carbohydrate metabolic disorder that involves a defect in galactose metabolism resulting in toxic levels of galactose 1-phosphate in various tissues.
Identifier: DOID:9870
Synonyms: DEFICIENCY OF UDPGLUCOSE-HEXOSE-1-PHOSPHATE URIDYLYLTRANSFERASE; galactosaemia; galactose intolerance; galactosemias; UDPGlucose Hexose 1 Phosphate Uridylyltransferase Deficiency; UTP Hexose 1 Phosphate Uridylyltransferase Deficiency
Parent terms: is a carbohydrate metabolic disorder; is a Metabolic Brain Diseases, Inborn
Child terms with annotated genes: galactosemia 4 (5); galactose epimerase deficiency (1); classic galactosemia (1)
